Organism: Homo sapiens
Source: miEAA, miRPathDB GO Biological process mature

microRNAs (12):
hsa-miR-106a-5p, hsa-miR-146a-5p, hsa-miR-17-3p, hsa-miR-17-5p, hsa-miR-19a-3p, hsa-miR-200c-3p, hsa-miR-301a-5p, hsa-miR-3201, hsa-miR-429, hsa-miR-4791, hsa-miR-494-3p, hsa-miR-518c-3p

microRNA set: positive regulation of extrinsic apoptotic signaling pathway
